Organism: Homo sapiens
Source: Enrichr library lncHUB lncRNA Co-Expression
Set type: genes whose expression correlates most with the named gene across public RNA-seq samples
Resource: https://amp.pharm.mssm.edu/lnchub/

Genes (100):
SLC35F1, PCDHGB6, RASSF2, ZDHHC22, NCAM1, BRINP2, CACNG2, ASIC4, PCDHGB1, NLGN2, SMIM18, PURG, BEST3, NIM1K, SHISA7, ATAT1, DNAJC18, PCDHGA6, PCDHGA8, LRRC4C, PCDHGB7, PCDHGC3, GRID2, C2orf80, NLGN3,
CMTM5, PCDHGA9, DNER, CDH20, BAALC, MAGED4B, APC2, LRRTM3, DSCAML1, PCDHGA2, NRCAM, LRRTM2, TRIM9, TIMP4, ATCAY, SOX8, PCDHGA12, PCDHGA3, MYT1, PCDHGB3, PLPPR1, GRIA4, GRIK4, ZCCHC24, VXN,
ASTN1, PCDHGA7, BCAN, DSCAM, AMER2, NRXN2, PCDHGC4, CDH10, LHFPL3, OLIG2, ADAM22, CACNG7, TNR, SMOC1, SEZ6L, SCD5, GPR45, PCDHGB2, GRIA3, PCDHGA5, CSPG5, PCDHGA1, MEGF11, OLIG1, FXYD6,
EPN2, PCDHGB5, SLAIN1, PCDHGA10, DGKG, MAP2, GPM6A, KLRC3, PHYHIPL, RND2, MTCL3, WSCD1, SNTG1, HIP1R, PCDHGA11, PCDHGA4, RFTN2, PCDHGB4, ASIC1, PCDHGC5, KCNIP1, ADGRB3, GALNT13, GRIK2, TMEM132B

Set: LINC01546
